# intraciliary transport

Organism: Danio rerio
Source: Gene Ontology annotations
Aspect: biological process
Evidence codes: IBA biological aspect of ancestor; IEA electronic annotation; IMP mutant phenotype; ISS sequence or structural similarity; NAS non-traceable author statement

The bidirectional movement of large protein complexes along microtubules within a cilium, mediated by motor proteins.

Genes annotated directly (14):
- ift46 (intraflagellar transport 46 homolog (Chlamydomonas)): involved in, IEA; IBA
- dync2li1 (dynein, cytoplasmic 2, light intermediate chain 1): acts upstream of or within, IMP PMID:19474410
- ift74 (intraflagellar transport 74): involved in, IEA
- ift88 (intraflagellar transport 88 homolog): acts upstream of or within, IMP PMID:18492793; IMP PMID:39671305
- ift56 (intraflagellar transport 56): involved in, IMP PMID:24596149
- daw1 (dynein assembly factor with WD repeats 1): acts upstream of or within positive effect, ISS
- ift122 (intraflagellar transport 122 homolog (Chlamydomonas)): involved in, ISS
- dync2h1 (dynein cytoplasmic 2 heavy chain 1): acts upstream of or within, IMP PMID:19474410
- ift57 (intraflagellar transport 57 homolog (Chlamydomonas)): acts upstream of or within, IMP PMID:18492793 | involved in, IBA
- dync2i1 (dynein 2 intermediate chain 1): involved in, IEA
- ift54 (intraflagellar transport 54): involved in, IBA
- ift20 (intraflagellar transport 20 homolog (Chlamydomonas)): acts upstream of or within, NAS PMID:15182712
- ift172 (intraflagellar transport 172): involved in, IBA
- ift70 (intraflagellar transport 70): involved in, IMP PMID:17761526; IBA

Further genes annotated to more specific terms (8):
- cep131 (centrosomal protein 131)
- dynlt2b (dynein light chain Tctex-type 2B)
- ift140 (intraflagellar transport 140 homolog (Chlamydomonas))
- ttc21a (tetratricopeptide repeat domain 21A)
- ttc21b (tetratricopeptide repeat domain 21B)
- tulp3 (TUB like protein 3)
- wdr19 (WD repeat domain 19)
- wdr35 (WD repeat domain 35)

Identifier: GO:0042073
Synonyms: intraflagellar transport; intraflagellar transport involved in cilium organization; intraflagellar transport involved in microtubule-based flagellum organisation
Parent terms: is a transport along microtubule; part of cilium organization
Child terms with annotated genes: intraciliary anterograde transport (2); intraciliary retrograde transport (9); intraciliary transport involved in cilium assembly (3)
